Organism: Homo sapiens
Source: Harmonizome dataset GO Biological Process Annotations 2015
Set type: biological process

Genes (20):
- ADORA2B (adenosine A2b receptor)
- APOE (apolipoprotein E)
- GUCA1A (guanylate cyclase activator 1A)
- GUCA1B (guanylate cyclase activator 1B)
- GUCA1C (guanylate cyclase activator 1C)
- GUCA2A (guanylate cyclase activator 2A)
- GUCA2B (guanylate cyclase activator 2B)
- GUCY1A1 (guanylate cyclase 1 soluble subunit alpha 1)
- GUCY1A2 (guanylate cyclase 1 soluble subunit alpha 2)
- MTNR1A (melatonin receptor 1A)
- NHERF4 (NHERF family PDZ scaffold protein 4)
- NOS1 (nitric oxide synthase 1)
- NOS2 (nitric oxide synthase 2)
- NOS3 (nitric oxide synthase 3)
- NPPC (natriuretic peptide C)
- NPR1 (natriuretic peptide receptor 1)
- OSTN (osteocrin)
- PTK2B (protein tyrosine kinase 2 beta)
- RCVRN (recoverin)
- RUNDC3A (RUN domain containing 3A)

Set: regulation of cgmp biosynthetic process
Any process that modulates the frequency, rate or extent of the chemical reactions and pathways resulting in the formation of cGMP. (Gene Ontology, GO_0030826)
Link: http://amigo.geneontology.org/amigo/term/GO:0030826
